# PeBoW complex

Organism: Saccharomyces cerevisiae S288C
Source: Gene Ontology annotations
Aspect: cellular component
Evidence codes: IBA biological aspect of ancestor; IDA direct assay; IPI physical interaction

A protein complex that is involved in coordinating ribosome biogenesis with cell cycle progression. In human, it is composed of Pes1, Bop1, and WDR12; in Saccharomyces the proteins are known as Nop7p, Erb1 and Ytm1 respectively.

Genes annotated directly (3):
- ERB1 (ribosome biogenesis protein ERB1): part of, IDA PMID:16287855; IPI with NOP7 PMID:16287855; IPI with YTM1 PMID:16287855; IPI PMID:18448671; 1 more
- NOP7 (mRNA-binding ribosome synthesis protein NOP7): part of, IDA PMID:16287855; IPI with ERB1 PMID:16287855; IPI PMID:18448671; IBA
- YTM1 (Ytm1p): part of, IDA PMID:16287855; IPI with ERB1 PMID:16287855; IPI PMID:18448671; IBA

Identifier: GO:0070545
Parent terms: is a nuclear protein-containing complex; part of nucleolus; part of 90S preribosome
